# PD139851

Organism: Homo sapiens
Source: Probes & Drugs

Targets (5):
- CYP1A2 (cytochrome P450 family 1 subfamily A member 2): biochemical pActivity 4.55
- CYP2C19 (cytochrome P450 family 2 subfamily C member 19): biochemical pActivity 4.75
- CYP2D6 (cytochrome P450 family 2 subfamily D member 6 (gene/pseudogene)): biochemical pActivity 4.9
- PHKA2 (phosphorylase kinase regulatory subunit alpha 2): biochemical pActivity 4.9
- RBBP9 (RB binding protein 9, serine hydrolase): covalent; biochemical pActivity 5.24; cellular pActivity 5.24
